NFIB (nuclear factor I B)
Homo sapiens, ChEA3 tissue library, cervix

Content: genes co-expressed with the factor in samples of this tissue

Co-expressed genes (300):
PTPN14 RP11-718B12.5 TSHZ2 ORC2 AGO1 CCNT1 RP11-556O9.3 OR11A1 TNRC6B USP48 RP11-553D4.2 MAGI3 CLASP1 FHIP1A NRBF2P5 DYRK1A PAICSP1 MED13 RP11-393I2.2 RP11-328C8.2 KIF24 RP11-144H23.2 RP4-814D15.1 RP11-325E14.5 BNIP3P42
PATE4 PDE7A TCF20 POLH PLET1 NANOGP5 RP11-546B8.3 RP11-330C7.3 SPTLC3 CTB-2L9.1 RP11-252I14.2 COQ10BP2 ATP1B1P1 FCF1P7 MYORG ERI2 SHMT1P1 POTEB ZNF587B RP11-268I9.1 PALM2AKAP2 HIGD1AP16 RPL7P14 REDIC1 CTD-2146O16.1
AC002400.1 RP13-225O21.5 RP11-241F15.3 RPL12P20 RPL7P21 AC007256.5 LHX4 NLK RPS3P2 RPL26P9 RP11-201O14.1 VDAC1P11 BTF3L4P1 AC013470.8 RP11-662B19.1 RPL7P57 RP11-457I16.4 PRDX3P2 SULT1C5P MLLT10 RP3-389A20.5 RP4-800G7.3 RP11-162A12.3 EIF4BP5 AC023271.1
CTD-2083E4.5 PEG10 CTD-2017C7.3 EPPIN CYP4A22 SPDYE11 RP11-325L12.5 POU2F1 OR7E117P MFSD1P1 QRSL1P3 PHC3 UBE2CP1 RP11-8L18.2 LA16C-431H6.6 RP11-411G7.2 FABP7P2 RP11-504G3.4 RP11-325E5.4 RP11-767N6.2 RP11-247I13.6 CTD-2339M3.1 RP11-95I19.2 TNPO1 RP3-466I7.1
PRSS48 MTND1P3 ZYG11A FAM221B RP11-692M12.5 RPL12P44 RPL36AP48 ASH1L OCLM RP11-170N16.2 RP11-365D23.4 C1orf146 SPDYE16 RBMX2P3 AL023806.1 POTED SF3A3P1 SFR1P1 MS4A5 SPDYE8 RP11-512F24.1 BX072566.1 OFD1P17 DPP8 ZNF37BP
RP11-290L1.4 AL354822.1 MTCYBP3 SEPTIN7P1 RP4-800M22.2 CAV3 AC004893.10 SPDYE21 KIF25 RP11-322D14.1 POGZ HDAC1P2 AADACL3 IGF2BP3 ZSCAN30 CTD-2228K2.2 NBPF9 WNK1 RP11-359B20.1 RP11-101O6.2 CBX3P5 EEF1B2P7 CTD-2012J19.1 MORF4L1P1 PRR14L
RP11-241J12.1 RP11-82O19.2 OR5BH1P CEP97 SUMO2P14 RPS2P41 ATXN7 RP11-572M11.2 EDDM3CP MTCO3P2 DNAJC19P6 RP11-624D20.1 SLC13A4 MZT1P1 RPEL1 RP11-167P22.4 SYCP2L STK33 RP3-406A7.5 MIX23P3 YPEL5P2 ARL5AP2 RP11-81B10.2 NDUFB9P1 DPRXP3
OR5AM1P USP13 IPO7 RPS15AP10 STIL RP11-296E7.1 KRT8P4 RP4-809F4.1 RP11-180P8.5 RNF168 RLIMP2 RP11-274J7.3 RP11-95J11.1 RP11-46A10.6 RP11-74D7.1 TTL RP11-241F15.10 RANBP2 OR7E59P RP5-1073F15.1 TPM3P1 NUTM1 RP5-966M1.4 RP11-589M4.4 MBTD1
U51561.1 RP3-348I23.3 RP11-132J14.3 ZNF415P1 RP11-382D8.3 RAC1P7 SNAPC3 MRPL35P1 RP11-629O1.3 NBPF19 TNKS2 AC083862.6 CYCSP11 ADGRG4 RANP9 ZNF37A AC007312.3 AC010240.2 RP11-214K3.5 HNRNPMP1 RP11-212D19.5 SPDYE2 ALG3P1 STX19 ANKRD61
SOCS7 MTATP6P24 GGT8P LPP LDHAL6FP XXBAC-B562F10.11 NME9 RP11-1060J15.3 RP11-478C1.8 HPR SNX18P3 RP11-57B24.2 RP11-603J24.7 SNX18P7 FARP1 PIP5K1A DELEC1 MPHOSPH9 RP11-174O3.3 AC114812.9 SNRPGP3 PTP4A1 RP11-9M16.3 ZNF562 CTC-830E23.1
PHF5AP1 TMCO5A RP11-417J1.3 AC005351.1 PDE8B BANF1P1 HNRNPH1P1 RP11-248E9.4 RP5-916O11.3 CCT7P1 NUTM2HP EMSY FOSL1P1 PP2D1 RP3-407E4.3 CCDC144BP GTF3AP1 COX7CP1 PRPS1P2 RP11-764I5.1 GCNT1P3 RP11-11N6.1 HNRNPA3P15 AIG1P1 MARK3P3
SH3GL1P1 MAPK6P3 ATP5MFP6 AC080125.1 TEAD1 ARK2C RP11-731C17.1 ZNF587 COX6CP10 AKR1B15 RP11-63A23.2 FTH1P24 FBXW2 CBX5P1 RP11-356O22.4 COX5BP2 RP11-109M19.4 MTND4LP9 ANKRD18B MIX23P5 CTA-313A17.2 ZSCAN5DP AC016909.2 ATP6V0CP2 COX7A2P1
